# Mi-2

Organism: Drosophila melanogaster
Source: TransmiR v3, ChIP-seq

Level 1: binding at a predicted promoter (98):
dme-bantam, dme-mir-10, dme-mir-1005, dme-mir-1012, dme-mir-1013, dme-mir-1015, dme-mir-10404, dme-mir-11, dme-mir-11182, dme-mir-12, dme-mir-13b-2, dme-mir-14, dme-mir-184, dme-mir-190, dme-mir-2281, dme-mir-2282, dme-mir-2283, dme-mir-2489, dme-mir-2491, dme-mir-2492, dme-mir-2493, dme-mir-2498, dme-mir-2500, dme-mir-275, dme-mir-276a,
dme-mir-277, dme-mir-278, dme-mir-281-1, dme-mir-281-2, dme-mir-282, dme-mir-283, dme-mir-284, dme-mir-2a-1, dme-mir-2a-2, dme-mir-2b-1, dme-mir-2b-2, dme-mir-303, dme-mir-304, dme-mir-305, dme-mir-306, dme-mir-308, dme-mir-310, dme-mir-311, dme-mir-312, dme-mir-313, dme-mir-317, dme-mir-318, dme-mir-33, dme-mir-34, dme-mir-3641,
dme-mir-3643, dme-mir-3645, dme-mir-4943, dme-mir-4944, dme-mir-4949, dme-mir-4951, dme-mir-4953, dme-mir-4954, dme-mir-4955, dme-mir-4956, dme-mir-4957, dme-mir-4958, dme-mir-4960, dme-mir-4962, dme-mir-4964, dme-mir-4965, dme-mir-4968, dme-mir-4969, dme-mir-4972, dme-mir-4975, dme-mir-4978, dme-mir-7, dme-mir-79, dme-mir-8, dme-mir-929,
dme-mir-92a, dme-mir-92b, dme-mir-9370, dme-mir-9371, dme-mir-9372, dme-mir-9374, dme-mir-9377, dme-mir-9379, dme-mir-9382, dme-mir-9384, dme-mir-9388, dme-mir-965, dme-mir-967, dme-mir-970, dme-mir-982, dme-mir-986, dme-mir-991, dme-mir-992, dme-mir-994, dme-mir-998, dme-mir-999, dme-mir-9b, dme-mir-9c
